Kinase: TTK (TTK protein kinase)
Species: Homo sapiens
Database: KEA3, Cheng.KSIN library
Content: kinase-substrate interactions compiled by Cheng and colleagues

Substrates (9):
ABL1, BLM, BUB1B, CDCA8, CHEK2, EIF2S1, HSPA9, PAXBP1, RBBP5
